GO term: L-lactate dehydrogenase (NAD+) activity
Species: Drosophila melanogaster
Database: Gene Ontology annotations
Description: Catalysis of the reaction: (S)-lactate + NAD+ = pyruvate + NADH + H+.
Identifier: GO:0004459
Parent terms: is a L-2-hydroxycarboxylate dehydrogenase (NAD+) activity; is a L-lactate dehydrogenase activity
Aspect: molecular function
Evidence codes: IBA biological aspect of ancestor; IDA direct assay; IEA electronic annotation; ISS sequence or structural similarity

Genes annotated directly (2):
- CG13334 (uncharacterized protein): enables, ISS; IBA
- Ldh (Lactate dehydrogenase): enables, IDA PMID:28115720; IDA PMID:38739777; IDA (part of pyruvate metabolic process; part of lactate metabolic process) PMID:6819859; IEA; 1 more
